# NMDA receptor antagonist 4

Organism: Homo sapiens
Source: Probes & Drugs

Targets (7):
- GRIN1 (glutamate ionotropic receptor NMDA type subunit 1): cellular pActivity 5.72
- GRIN2A (glutamate ionotropic receptor NMDA type subunit 2A): cellular pActivity 5.72
- GRIN2B (glutamate ionotropic receptor NMDA type subunit 2B): cellular pActivity 5.72
- GRIN2C (glutamate ionotropic receptor NMDA type subunit 2C): cellular pActivity 5.72
- GRIN2D (glutamate ionotropic receptor NMDA type subunit 2D): cellular pActivity 5.72
- GRIN3A (glutamate ionotropic receptor NMDA type subunit 3A): cellular pActivity 5.72
- GRIN3B (glutamate ionotropic receptor NMDA type subunit 3B): cellular pActivity 5.72
